Set: MP_ABNORMAL_EYE_ANTERIOR_CHAMBER_MORPHOLOGY
Species: Mus musculus
Database: MSigDB 2026.2.Mm, Mammalian Phenotype Ontology
Description: any structural anomaly of the space in the eye, filled with aqueous humor, and bounded anteriorly by the cornea and a small portion of the sclera and posteriorly by a small portion of the ciliary body, the iris, and part of the crystalline lens
Exact source: MP:0005205

Members (94):
- 2310061I04Rik (RIKEN cDNA 2310061I04 gene)
- Abhd15 (abhydrolase domain containing 15)
- Adamts10 (ADAM metallopeptidase with thrombospondin type 1 motif 10)
- Adgrg7 (adhesion G protein-coupled receptor G7)
- Ambra1 (autophagy/beclin 1 regulator 1)
- Arhgap24 (Rho GTPase activating protein 24)
- Ascc1 (activating signal cointegrator 1 complex subunit 1)
- Bcar3 (breast cancer anti-estrogen resistance 3)
- Bmp4 (bone morphogenetic protein 4)
- C1qtnf5 (C1q and tumor necrosis factor related protein 5)
- Cbarp (calcium channel, voltage-dependent, beta subunit associated regulatory protein)
- Clic5 (chloride intracellular channel 5)
- Col4a2 (collagen, type IV, alpha 2)
- Col8a1 (collagen, type VIII, alpha 1)
- Col8a2 (collagen, type VIII, alpha 2)
- Cryzl1 (crystallin zeta like 1)
- Csf2rb (colony stimulating factor 2 receptor, beta, low-affinity (granulocyte-macrophage))
- Cstb (cystatin B)
- Ctsh (cathepsin H)
- Dact2 (dishevelled-binding antagonist of beta-catenin 2)
- Dhx40 (DEAH-box helicase 40)
- Ecrg4 (ECRG4 augurin precursor)
- Egr1 (early growth response 1)
- Elp4 (elongator acetyltransferase complex subunit 4)
- Erc1 (ELKS/RAB6-interacting/CAST family member 1)
- Evi5l (ecotropic viral integration site 5 like)
- Fgf9 (fibroblast growth factor 9)
- Foxc1 (forkhead box C1)
- Foxe3 (forkhead box E3)
- Fzd8 (frizzled class receptor 8)
- Gnpat (glyceronephosphate O-acyltransferase)
- Gpr101 (G protein-coupled receptor 101)
- Gpr108 (G protein-coupled receptor 108)
- Gucy1a1 (guanylate cyclase 1, soluble, alpha 1)
- Hibadh (3-hydroxyisobutyrate dehydrogenase)
- Il18rap (interleukin 18 receptor accessory protein)
- Kdm5c (lysine demethylase 5C)
- Limk2 (LIM domain kinase 2)
- Lmx1b (LIM homeobox transcription factor 1 beta)
- Loxl1 (lysyl oxidase-like 1)
- Lyst (lysosomal trafficking regulator)
- Mccc1 (methylcrotonoyl-Coenzyme A carboxylase 1 (alpha))
- Mcph1 (microcephaly, primary autosomal recessive 1)
- Ms4a2 (membrane-spanning 4-domains, subfamily A, member 2)
- Mtg2 (mitochondrial ribosome associated GTPase 2)
- Myo1a (myosin IA)
- Nectin3 (nectin cell adhesion molecule 3)
- Nlrp2 (NLR family, pyrin domain containing 2)
- Nos2 (nitric oxide synthase 2, inducible)
- Nr1d1 (nuclear receptor subfamily 1, group D, member 1)
- Osgep (O-sialoglycoprotein endopeptidase)
- Otx1 (orthodenticle homeobox 1)
- Pax6 (paired box 6)
- Pde4dip (phosphodiesterase 4D interacting protein (myomegalin))
- Phf8 (PHD finger protein 8)
- Pigq (phosphatidylinositol glycan anchor biosynthesis, class Q)
- Pik3ap1 (phosphoinositide-3-kinase adaptor protein 1)
- Pitx2 (paired-like homeodomain transcription factor 2)
- Plekhg3 (pleckstrin homology and RhoGEF domain containing G3)
- Pnldc1 (poly(A)-specific ribonuclease (PARN)-like domain containing 1)
- Podn (podocan)
- Prdm14 (PR domain containing 14)
- Prss56 (serine protease 56)
- Pxdn (peroxidasin)
- Rad9a (RAD9 checkpoint clamp component A)
- Rasal3 (RAS protein activator like 3)
- Rd3 (retinal degeneration 3)
- Rnft2 (ring finger protein, transmembrane 2)
- Rock2 (Rho-associated coiled-coil containing protein kinase 2)
- Rpl7l1 (ribosomal protein L7-like 1)
- Rps6kc1 (ribosomal protein S6 kinase C1)
- Rspo1 (R-spondin 1)
- Rundc3b (RUN domain containing 3B)
- Sbk1 (SH3-binding kinase 1)
- Sh3pxd2b (SH3 and PX domains 2B)
- Shmt2 (serine hydroxymethyltransferase 2 (mitochondrial))
- Slc37a1 (solute carrier family 37 (glycerol-3-phosphate transporter), member 1)
- Stat1 (signal transducer and activator of transcription 1)
- Syngr3 (synaptogyrin 3)
- Tdrd7 (tudor domain containing 7)
- Tead1 (TEA domain family member 1)
- Tgfa (transforming growth factor alpha)
- Tgfb2 (transforming growth factor, beta 2)
- Tm4sf19 (transmembrane 4 L six family member 19)
- Trpm6 (transient receptor potential cation channel, subfamily M, member 6)
- Ube3b (ubiquitin protein ligase E3B)
- Vars2 (valyl-tRNA synthetase 2, mitochondrial)
- Vps9d1 (VPS9 domain containing 1)
- Wbp1l (WW domain binding protein 1 like)
- Wdr45 (WD repeat domain 45)
- Zc3h12d (zinc finger CCCH type containing 12D)
- Zfp212 (Zinc finger protein 212)
- Zfp469 (zinc finger protein 469)
- Zfp930 (zinc finger protein 930)
